dichroism
Homo sapiens, Harmonizome dataset GeneRIF Biological Term Annotations

Set type: biological term
Association: gene-biological term associations from literature-supported statements describing functions of genes
Measurement: association by literature curation

Genes (47):
- ABCC6 (ATP binding cassette subfamily C member 6)
- AHCY (adenosylhomocysteinase)
- ALB (albumin)
- APLN (apelin)
- APLNR (apelin receptor)
- APP (amyloid beta precursor protein)
- C4A (complement C4A (Chido/Rodgers blood group))
- C4B (complement C4B (Chido/Rodgers blood group))
- CALM1 (calmodulin 1)
- CD81 (CD81 molecule)
- CLU (clusterin)
- CNR1 (cannabinoid receptor 1)
- CNR2 (cannabinoid receptor 2)
- CRYGS (crystallin gamma S)
- DHX36 (DEAH-box helicase 36)
- EGFR (epidermal growth factor receptor)
- EIF2S1 (eukaryotic translation initiation factor 2 subunit alpha)
- ENTPD6 (ectonucleoside triphosphate diphosphohydrolase 6)
- GUCA2A (guanylate cyclase activator 2A)
- HBA1 (hemoglobin subunit alpha 1)
- HPCAL1 (hippocalcin like 1)
- HTT (huntingtin)
- JAG1 (jagged canonical Notch ligand 1)
- LMAN1 (lectin, mannose binding 1)
- LONP1 (lon peptidase 1, mitochondrial)
- MAPT (microtubule associated protein tau)
- MCFD2 (multiple coagulation factor deficiency 2, ER cargo receptor complex subunit)
- MYOC (myocilin)
- NAA10 (N-alpha-acetyltransferase 10, NatA catalytic subunit)
- NEU2 (neuraminidase 2)
- ORM1 (orosomucoid 1)
- PSIP1 (PC4 and SRSF1 interacting protein 1)
- PTGIS (prostaglandin I2 synthase)
- S100A12 (S100 calcium binding protein A12)
- SNCA (synuclein alpha)
- SNCB (synuclein beta)
- SP1 (Sp1 transcription factor)
- TF (transferrin)
- TFPI2 (tissue factor pathway inhibitor 2)
- TH (tyrosine hydroxylase)
- TP53 (tumor protein p53)
- TPM1 (tropomyosin 1)
- TSN (translin)
- TTR (transthyretin)
- UBTF (upstream binding transcription factor)
- UGCG (UDP-glucose ceramide glucosyltransferase)
- VSNL1 (visinin like 1)
